Organism: Danio rerio
Source: FishEnrichr library GO Biological Process GeneRIF Predicted zscore
Set type: genes predicted for the term from their co-expression with genes already linked to it

Genes (87):
adgra2 akt2 amotl2a apoa4b.1 atp1a2a atp2a1 cav1 cav3 cavin1b cd2ap cd36 chrnd col11a2 col12a1a col12a1b col18a1a col1a1b col2a1b col4a5 col4a6 creb3l2 csnk1da ctnna1 cxadr cyp3a65
dmd dtnba dusp6 ehd1b erbb2 erbb3a erbb3b fabp1b.1 fbn3 fermt2 fgfr1a fgfr2 foxo4 frem3 gamt hspg2 inppl1a itgb1a jam3b jupa kita ldb3a lrp5 lum macf1a
mef2ca met mmp14b mybpc1 mybpc2b myh10 myh9a mylpfa myo18aa myo18ab myo1b myo1cb myo5b net1 ngs nme2b.2 pals1a pdlim7 piezo1 plxnb2a.1 ppp2r3a prdm5 rab11a rapsn rock2a
scrib sdc2 slc6a9 smyd1b smyhc1 sox9a stac3 tgfb3 tmod4 tp53bp2a vclb vdac2

Gene set: organelle organization (GO:0006996)
